# Pituitary Stalk Interruption Syndrome

Organism: Homo sapiens
Source: Harmonizome dataset DisGeNET Gene-Disease Associations
Set type: disease
Association: gene-disease associations curated from genetic association studies
Measurement: genetic association by data aggregation from genome-wide association and other genetic association studies

Genes (16):
- CCDC88C (coiled-coil and HOOK domain protein 88C)
- CDON (cell adhesion associated, oncogene regulated)
- DCHS1 (dachsous cadherin-related 1)
- GH1 (growth hormone 1)
- GLI2 (GLI family zinc finger 2)
- GPR161 (G protein-coupled receptor 161)
- HESX1 (HESX homeobox 1)
- KIF14 (kinesin family member 14)
- LHX4 (LIM homeobox 4)
- OTX2 (orthodenticle homeobox 2)
- POMC (proopiomelanocortin)
- PROKR2 (prokineticin receptor 2)
- ROBO1 (roundabout guidance receptor 1)
- SIX3 (SIX homeobox 3)
- SOX3 (SRY-box transcription factor 3)
- WDR11 (WD repeat domain 11)

Link: https://www.disgenet.org/browser/0/1/0/C4053775
